# autosomal recessive spinocerebellar ataxia 20

Organism: Saccharomyces cerevisiae S288C
Source: Alliance of Genome Resources disease annotations
Evidence codes: IMP mutant phenotype; ISS sequence or structural similarity

An autosomal recessive cerebellar ataxia that is characterized by severely delayed psychomotor development with poor or absent speech, wide-based or absent gait, coarse facies, and cerebellar atrophy and that has material basis in homozygous mutation in the SNX14 gene on chromosome 6q14.

Associated genes (1):
- MDM1 (Mdm1p): implicated, IMP PMID:26283797; IMP PMID:33740659; ISS based on SNX14 (Hsa) PMID:26283797; 2 more

Identifier: DOID:0080066
Synonyms: SCAR20
Parent terms: is a autosomal recessive cerebellar ataxia
